Organism: Homo sapiens
Source: miEAA, GO Annotations indirect mature

microRNAs (39):
hsa-miR-1182 hsa-miR-124-3p hsa-miR-1304-3p hsa-miR-3120-3p hsa-miR-335-5p hsa-miR-3674 hsa-miR-3714 hsa-miR-381-3p hsa-miR-3910 hsa-miR-3929 hsa-miR-4423-5p hsa-miR-4477b hsa-miR-4478 hsa-miR-4524a-3p hsa-miR-4524b-3p hsa-miR-4732-5p hsa-miR-4781-3p hsa-miR-506-3p hsa-miR-548ac hsa-miR-548ae-3p hsa-miR-548ah-3p hsa-miR-548aj-3p hsa-miR-548am-3p hsa-miR-548aq-3p hsa-miR-548bb-3p
hsa-miR-548d-3p hsa-miR-548h-3p hsa-miR-548j-3p hsa-miR-548x-3p hsa-miR-548z hsa-miR-5582-3p hsa-miR-5702 hsa-miR-627-5p hsa-miR-6501-5p hsa-miR-6832-5p hsa-miR-744-3p hsa-miR-7856-5p hsa-miR-8081 hsa-miR-937-5p

microRNA set: antigen processing and presentation, endogenous lipid antigen via MHC class Ib (GO:0048006)
